Relations of Homo sapiens SZRD1 in MSigDB transcription factor motif sets, through Pathway Commons

SZRD1 has its expression controlled by GABPB1; GTF2A1; GTF2A2; IRF1; MAZ; NRF1; OR5I1; PAX2; RREB1; SPZ1; TFDP1; YY1.